T cell activation via T cell receptor contact with antigen bound to MHC molecule on antigen presenting cell
Bos taurus, Gene Ontology annotations

The change in morphology and behavior of a mature or immature T cell resulting from exposure to an antigen for which its T cell receptor is specific bound to an MHC molecule on an antigen presenting cell, leading to the initiation or perpetuation of an immune response.

Identifier: GO:0002291
Synonyms: T lymphocyte activation via T cell receptor contact with antigen bound to MHC molecule on antigen presenting cell; T-cell activation via T cell receptor contact with antigen bound to MHC molecule on antigen presenting cell; T-lymphocyte activation via T cell receptor contact with antigen bound to MHC molecule on antigen presenting cell
Parent terms: is a T cell activation involved in immune response
Aspect: biological process
Evidence codes: IEA electronic annotation; ISS sequence or structural similarity

Genes annotated directly (1):
- TYROBP (transmembrane immune signaling adaptor TYROBP): involved in, ISS

Genes annotated directly: involved in, IEA (4):
ITGAL, PLXNA1, SEMA6D, TREM2
